# metalloendopeptidase activity

Organism: Nakaseomyces glabratus CBS 138
Source: Gene Ontology annotations
Aspect: molecular function
Evidence codes: IEA electronic annotation

Catalysis of the hydrolysis of internal, alpha-peptide bonds in a polypeptide chain by a mechanism in which water acts as a nucleophile, one or two metal ions hold the water molecule in place, and charged amino acid side chains are ligands for the metal ions.

Genes annotated directly: enables, IEA (5):
CAGL0H09416g, CAGL0I08217g, CAGL0J01353g, CAGL0K05093g, CAGL0M10593g

Identifier: GO:0004222
Parent terms: is a endopeptidase activity; is a metallopeptidase activity
